Organism: Candida albicans SC5314
Source: Gene Ontology annotations
Aspect: biological process
Evidence codes: IBA biological aspect of ancestor; IDA direct assay; IEA electronic annotation; IGI genetic interaction; IMP mutant phenotype; IPI physical interaction; ISA sequence alignment; ISS sequence or structural similarity

Genes annotated directly (53):
- ACE2 (DNA-binding transcription factor): acts upstream of or within, IMP PMID:15255906
- AFT2 (Aft2p): acts upstream of or within, IMP PMID:23626810
- AHR1 (Zn(II)2Cys6 transcription factor AHR1): acts upstream of or within, IGI with SGD:S000000911 PMID:21315072 | involved in, IBA
- ASG1 (Asg1p): acts upstream of or within, IGI with SGD:S000002981, SGD:S000000101 PMID:18451058 | involved in, IBA
- BAS1 (Myb-related transcription factor BAS1): acts upstream of or within, IMP PMID:28776040 | involved in, IBA
- BCR1 (transcription factor BCR1): acts upstream of or within, IMP PMID:15964282
- CAALFM_C104090CA (uncharacterized protein): acts upstream of or within, IEA | involved in, IBA
- CAT8 (DNA-binding transcription factor): acts upstream of or within, IMP PMID:15764370 | involved in, IBA
- CPH2 (Cph2p): acts upstream of or within, IMP PMID:11533231 | involved in, IBA
- CTA4 (oleate-activated transcription factor): acts upstream of or within, IGI with SGD:S000000101, SGD:S000002981 PMID:18451058 | involved in, IBA
- CTA8 (stress-responsive transcription factor): acts upstream of or within, IMP PMID:19818013
- CTF1 (Ctf1p): acts upstream of or within, IGI with SGD:S000002981, SGD:S000000101 PMID:18451058; IMP PMID:19700635; ISA PMID:16682457; IEA | involved in, IBA
- EFG1 (KilA-N domain-containing central transcriptional regulator EFG1): acts upstream of or within, IMP PMID:40795216; IMP PMID:15218092 | involved in, IBA
- EFH1 (KilA-N domain-containing transcriptional regulator EFH1): acts upstream of or within, IMP PMID:15218092 | involved in, IBA
- FHL1 (Fhl1p): acts upstream of or within, IMP PMID:20231876
- FLO8 (Flo8p): acts upstream of or within, IDA PMID:16267276; IMP PMID:16267276
- GAT1 (Gat1p): acts upstream of or within, IMP PMID:14617156 | involved in, IBA
- GCN4 (amino acid starvation-responsive transcription factor): acts upstream of or within, IMP PMID:12374745 | involved in, IBA
- GCN5 (histone acetyltransferase): acts upstream of or within, IMP PMID:40795216 | involved in, IBA
- GPX3 (Gpx3p): acts upstream of or within, IMP PMID:23706023
- GRF10 (Grf10p): acts upstream of or within, IMP PMID:30355670; IMP PMID:28776040
- HAC1 (transcription factor): acts upstream of or within, IMP PMID:18602013
- HMS1 (Hms1p): acts upstream of or within, IDA PMID:23526879 | involved in, IBA
- IFH1 (Ifh1p): acts upstream of or within, IMP PMID:20231876
- INO2 (Ino2p): acts upstream of or within, IDA PMID:17588177
- INO4 (Ino4p): acts upstream of or within, IDA PMID:17588177
- LYS14 (Lys14p): acts upstream of or within, IDA PMID:23526879 | involved in, IBA
- LYS144 (Lys144p): acts upstream of or within, IDA PMID:23526879 | involved in, IBA
- MAC1 (Mac1p): acts upstream of or within, IMP PMID:15256562; IMP PMID:18451059 | involved in, IBA
- MBP1 (transcription factor): acts upstream of or within, IMP PMID:21257795; IGI with CGD:CAL0000174900 PMID:21257795 | involved in, IBA
- MET4 (Met4p): acts upstream of or within, IMP PMID:33724418
- MRR1 (Mrr1p): acts upstream of or within, IMP PMID:17983269; IMP PMID:18577180; IMP PMID:21685320 | involved in, IBA
- MSS11 (Mss11p): acts upstream of or within, IDA PMID:19734367
- NDT80 (transcription factor): acts upstream of or within, IMP PMID:20097739; IMP PMID:15561818; IMP PMID:22002580 | involved in, IBA
- PUT3 (Put3p): acts upstream of or within, IMP PMID:29242833 | involved in, IBA
- RTG1 (Rtg1p): acts upstream of or within, IDA PMID:23526879
- RTG3 (Rtg3p): acts upstream of or within, IDA PMID:23526879
- SFL2 (Sfl2p): acts upstream of or within, IDA PMID:23966855; IMP PMID:23966855
- SFU1 (Sfu1p): acts upstream of or within, IMP PMID:15387822 | involved in, IBA
- STP1 (Stp1p): acts upstream of or within, IMP PMID:16227594; ISS PMID:16227594
- STP2 (Stp2p): acts upstream of or within, IMP PMID:16227594; ISS PMID:16227594
- SWI4 (SBF complex DNA-binding subunit): acts upstream of or within, IMP PMID:21257795; IGI with CGD:CAL0000183437, CGD:CAL0000186541 PMID:21257795 | involved in, IBA
- SWI6 (transcriptional regulator): acts upstream of or within, IMP PMID:21257795; IGI with CGD:CAL0000174900 PMID:21257795 | involved in, IBA
- TBF1 (Tbf1p): acts upstream of or within, IMP PMID:20231876; IMP PMID:18342603
- TEC1 (transcription factor TEC1): acts upstream of or within, IMP PMID:15964282
- TOR1 (phosphatidylinositol kinase-related protein kinase): acts upstream of or within, IMP PMID:20231876
- TYE7 (regulatory transcription factor TYE7): acts upstream of or within, IDA PMID:23526879 | involved in, IBA
- UPC2 (Upc2p): acts upstream of or within, IMP PMID:15855491; IDA PMID:18390649
- WOR1 (transcription factor WOR1): acts upstream of or within, IDA PMID:20660774
- YBP1 (Ybp1p): acts upstream of or within, IPI with CGD:CAL0000176112 PMID:23706023; IMP PMID:23706023
- ZCF20 (Zcf20p): acts upstream of or within, IMP PMID:36084128 | involved in, IBA
- ZCF21 (Zcf21p): acts upstream of or within, IDA PMID:23526879 | involved in, IBA
- ZCF25 (Zcf25p): acts upstream of or within, IMP PMID:41060011 | involved in, IBA

Genes annotated directly: acts upstream of or within, IEA (13):
YPK1, CAP1, TSA1, TSA1B, HAP31, CAALFM_C202120WA, SSN3, CDC5, CAALFM_CR00430CA, SKN7, CAALFM_C306150WA, CAALFM_C302260CA, SNF1

Genes annotated directly: involved in, IBA (50):
ARO80, BUR2, CAALFM_C107340WA, CAALFM_C109110WA, CAALFM_C111690WA, CAALFM_C201870CA, CAALFM_C205640WA, CAALFM_C205860CA, CAALFM_C301310WA, CAALFM_C505150CA, CAALFM_CR03510WA, CTA7, CTM1, CUP2, FGR27, FUN30, GLN3, GZF3, HAL9, ISW2, LYS142, LYS143, MCM1, PPR1, RAD9,
REP1, RFG1, RGT1, RIM101, RLM1, RON1, SNF2, SPT23, SRB9, SSN8, STB5, STH1, TAC1, UGA3, ZCF10, ZCF13, ZCF16, ZCF17, ZCF24, ZCF26, ZCF29, ZCF32, ZCF35, ZCF9, ZNC1

Further genes annotated to more specific terms (20):
ASH1, CAALFM_C207370WA, CAALFM_C400390WA, CAALFM_C700070CA, CDC73, CGA1, CPH1, ESS1, GLE1, HMO1, HOT1, HST7, KIN28, MED16, MED18, RPT4, SFP1, SNF5, SWI1, TFG1

GO term: positive regulation of transcription by RNA polymerase II
Any process that activates or increases the frequency, rate or extent of transcription from an RNA polymerase II promoter.
Identifier: GO:0045944
Synonyms: activation of transcription from RNA polymerase II promoter; positive regulation of transcription from Pol II promoter; positive regulation of transcription from RNA polymerase II promoter; stimulation of transcription from RNA polymerase II promoter; up regulation of transcription from RNA polymerase II promoter; up-regulation of transcription from RNA polymerase II promoter
Parent terms: is a regulation of transcription by RNA polymerase II; is a positive regulation of DNA-templated transcription
Regulates: positively regulates transcription by RNA polymerase II
Child terms with annotated genes: carbon catabolite activation of transcription from RNA polymerase II promoter (4); positive regulation of transcription elongation by RNA polymerase II (5); positive regulation of transcription initiation by RNA polymerase II (6); positive regulation of ribosomal protein gene transcription by RNA polymerase II (3); positive regulation of pseudohyphal growth by positive regulation of transcription from RNA polymerase II promoter (15)
